GO term: negative regulation of centrosome duplication
Species: Xenopus laevis
Database: Gene Ontology annotations
Description: Any process that decreases the frequency, rate or extent of centrosome duplication. Centrosome duplication is the replication of a centrosome, a structure comprised of a pair of centrioles and peri-centriolar material from which a microtubule spindle apparatus is organized.
Identifier: GO:0010826
Parent terms: is a regulation of centrosome duplication; is a negative regulation of centrosome cycle
Regulates: negatively regulates centrosome duplication
Child terms with annotated genes: negative regulation of centriole replication (1)
Aspect: biological process
Evidence codes: IEA electronic annotation; ISS sequence or structural similarity

Genes annotated directly (1):
- ccnf.L (cyclin F L homeolog): acts upstream of or within, ISS; IEA

Further genes annotated to more specific terms (1):
saxo6.L
